GO term: flap-structured DNA binding
Species: Candida albicans SC5314
Database: Gene Ontology annotations
Description: Binding to a flap structure in DNA. A DNA flap structure is one in which a single-stranded length of DNA or RNA protrudes from a double-stranded DNA molecule.
Identifier: GO:0070336
Parent terms: is a DNA binding
Aspect: molecular function
Evidence codes: IBA biological aspect of ancestor; IEA electronic annotation

Genes annotated directly (3):
- CAALFM_C106120CA (uncharacterized protein): enables, IEA
- PIF1 (DNA helicase): enables, IEA
- CCE1 (cruciform cutting endonuclease): enables, IBA
